Organism: Homo sapiens
Source: Gene Ontology annotations
Aspect: biological process
Evidence codes: IEA electronic annotation; IMP mutant phenotype; ISS sequence or structural similarity

Genes annotated directly (3):
- FARP2 (FERM, ARH/RhoGEF and pleckstrin domain protein 2): involved in, ISS; IEA
- FBLIM1 (filamin binding LIM protein 1): involved in, IMP PMID:19074766
- SELP (selectin P): involved in, IMP PMID:17632516

Further genes annotated to more specific terms (14):
JAM3 RASIP1 KIF14 PLEK FERMT1 PTGER4 P2RY12 SKAP1 RAP1B CDH17 CXCL13 PIEZO1 FERMT2 SRC

GO term: regulation of integrin activation
Any process that modulates the frequency, rate, or extent of integrin activation.
Identifier: GO:0033623
Synonyms: regulation of integrin complex activation
Parent terms: is a regulation of protein-containing complex assembly
Regulates: regulates integrin activation
Child terms with annotated genes: negative regulation of integrin activation (3); positive regulation of integrin activation (11)
